microRNA set: negative regulation of peroxisome proliferator activated receptor signaling pathway (GO:0035359)
Species: Homo sapiens
Database: miEAA, GO Annotations indirect mature

microRNAs (94):
hsa-miR-548c-3p, hsa-miR-1321, hsa-miR-466, hsa-miR-7150, hsa-miR-4739, hsa-miR-6890-3p, hsa-miR-6743-3p, hsa-miR-331-3p, hsa-miR-3679-5p, hsa-miR-33b-3p, hsa-miR-6883-5p, hsa-miR-1193, hsa-miR-4418, hsa-miR-32-5p, hsa-miR-4441, hsa-miR-381-3p, hsa-miR-6732-5p, hsa-miR-106b-5p, hsa-miR-4257, hsa-miR-3941, hsa-miR-16-1-3p, hsa-miR-580-3p, hsa-miR-3605-5p, hsa-miR-195-5p, hsa-miR-181a-5p,
hsa-miR-98-3p, hsa-miR-1207-5p, hsa-miR-210-3p, hsa-miR-300, hsa-miR-24-3p, hsa-miR-33b-5p, hsa-miR-6835-5p, hsa-miR-2467-3p, hsa-miR-186-5p, hsa-miR-4437, hsa-miR-149-3p, hsa-miR-509-3-5p, hsa-miR-6742-3p, hsa-miR-4284, hsa-miR-497-5p, hsa-miR-361-5p, hsa-miR-3681-5p, hsa-miR-4463, hsa-miR-4674, hsa-miR-8485, hsa-miR-3065-5p, hsa-miR-6077, hsa-miR-6785-5p, hsa-miR-603, hsa-miR-6793-3p,
hsa-miR-4756-5p, hsa-miR-378g, hsa-miR-509-5p, hsa-miR-4316, hsa-miR-329-3p, hsa-miR-193b-3p, hsa-miR-4270, hsa-miR-6852-5p, hsa-miR-6783-3p, hsa-miR-7-2-3p, hsa-miR-6754-5p, hsa-miR-484, hsa-miR-6849-5p, hsa-miR-3190-3p, hsa-miR-1185-5p, hsa-miR-4672, hsa-miR-129-5p, hsa-miR-1294, hsa-miR-1343-3p, hsa-miR-15b-5p, hsa-miR-214-3p, hsa-miR-7156-3p, hsa-miR-16-5p, hsa-miR-3678-3p, hsa-miR-2115-3p,
hsa-miR-362-3p, hsa-miR-543, hsa-miR-1184, hsa-miR-5003-5p, hsa-miR-7-5p, hsa-miR-2392, hsa-miR-539-5p, hsa-miR-4736, hsa-miR-1-3p, hsa-miR-33a-5p, hsa-miR-151a-3p, hsa-miR-4728-5p, hsa-miR-15a-5p, hsa-miR-939-3p, hsa-miR-4763-3p, hsa-miR-1304-3p, hsa-miR-206, hsa-miR-15a-3p, hsa-miR-7-1-3p
